Heart Failure
Rattus norvegicus, miEAA, miRWalk Diseases mature

microRNAs (6):
rno-miR-133a-3p rno-miR-1-3p rno-miR-27a-3p rno-miR-133b-3p rno-miR-23a-3p rno-miR-21-5p
